Organism: Homo sapiens
Source: Harmonizome dataset CCLE Cell Line Gene CNV Profiles
Set type: cell line
Association: gene-cell line associations by copy number variation of gene across cell lines
Measurement: copy number variation by microarray

High copy number (1151):
SAFB, ZNF653, EPOR, ALKBH7, SAFB2, MUC16, CNTLN, ZNF627, OR1M1, SWSAP1, ELOF1, PRKCSH, RFX2, GTF2F1, ODAD3, OR7G2, OR7G3, OR7G1, CLPP, ZNF823, SH2D3A, CCNC, ZNF317, MIR3940, SLC25A23,
TNFSF9, GPR108, ZNF558, RGL3, ZNF833P, KHSRP, LOC100128568, CNN1, MBD3L1, TUBB4A, TINCR, SLC25A41, TNFSF14, CRB3, ZNF491, ECSIT, ELAVL3, ACP5, C3, TRIP10, OR7D2, OR7D4, CD70, ZNF440, ZNF441,
ACER1, PSPN, SH3GL2, MIR3152, RRAGA, SCARNA8, SAXO1, HAUS6, PLIN2, DPP9, DPP9-AS1, ADAMTSL1, TIPE1, MYDGF, MIR4747, UHRF1, ARRDC5, NRTN, NDUFA11, PLIN3, MIR7-3, MIR7-3HG, TICAM1, VMAC, CAPS,
RANBP3, FUT6, PRR22, DUS3L, KDM4B, FUT3, FUT5, CATSPERD, MICOS13, RPL36, HSD11B1L, LONP1, FEM1A, PTPRS, ZNRF4, ACSBG2, MLLT1, FREM1, LOC389705, CER1, TTC39B, CCDC171, PSIP1, SNAPC3, ZBTB3,
RPS6, ACER2, SLC24A2, CLEC4G, CD209, CLEC4GP1, CLEC4M, FCER2, EVI5L, FLJ22184, LYPLA2P2, CTXN1, TIMM44, SNAPC2, TGFBR3L, ZNF426, ZNF560, ZNF562, ZNF266, ZNF561, ZNF561-AS1, ZNF812P, OR7E24, ZNF699, ZNF559,
ZNF177, ZNF121, ZNF559-ZNF177, LDLR, SMARCA4, KANK2, DOCK6, SPC24, TMEM205, CCDC159, ANGPTL8, PLPPR2, RAB3D, TSPAN16, CARM1, C19orf38, MIR4748, TMED1, MIR199A1, TIMM29, YIPF2, DMRT1, DMRT2, DMRT3, DOCK8-AS1,
ZNG1A, FOXD4, MAP2K2, SIRT6, CREB3L3, MPND, TMIGD2, EBI3, SHD, FSD1, STAP2, SH3GL1, YJU2, MIR4746, UBXN6, CHAF1A, PLIN4, HDGFL2, PSG3, PSG8, LRG1, SEMA6B, PLIN5, RRN3P3, NPIPB5,
SMG1P1, OTOAP1, SH3BP4, INSL4, INSL6, RLN2, RLN1, SHFL, RDH8, COL5A3, C3P1, MIR4322, EIF3G, FBXL12, ZNF846, DNMT1, S1PR2, SNORD105, SNORD105B, P2RY11, CDKN2D, UBL5, PIN1, PPAN-P2RY11, PPAN,
KRI1, ATG4D, MIR1238, OLFM2, ANGPTL6, AP1M2, S1PR5, KEAP1, MIR638, QTRT1, ILF3-DT, SLC44A2, ILF3, DNM2, APBA1, JAK2, ELAVL1, CCL25, GLIS3, RFX3, GLIS3-AS1, SPATA6L, PLPP6, ZDHHC21, BNC2,
TMEM132D, DENND4C, RETN, PCP2, PET100, STXBP2, TRAPPC5, MCEMP1, XAB2, CAMSAP3, LRRC8E, MAP2K7, CERS4, VAV1, CNEP1R1, HEATR3, CBLN1, C16orf78, ANKRD24, PSG1, PSG6, DENND1C, PDE4A, CDC37, MIR1181,
LOC100289650, PSG10P, MIR101-2, RCL1, AK3, CDC37L1, PLGRKT, MRPL4, ICAM1, ZGLP1, TYK2, ICAM5, ICAM4, RAVER1, FDX2, ICAM3, KCNV2, VLDLR, VLDLR-AS1, RUNX1-IT1, PTPRN2, MIR802, CYP4A22, FBN3, SLC1A1,
SAXO5, PEX11G, LOC100128573, PTPRD, RPS28, HNRNPM, MIR4999, KANK3, ANGPTL4, ADAMTS10, NDUFA7, MARCHF2, RAB11B, RAB11B-AS1, ZNF414, PRAM1, MYO1F, ACTL9, ZNF358, MCOLN1, PNPLA6, ADGRE4P, FLJ25758, N4BP1, ADCY7,
BRD7, MYB, TAL1, PDZK1IP1, LINC00853, STIL, RUNX1, PUM3, SMARCA2, CBR1, SETD4, CBR3, WDR4, PDE9A, MBD3L2, MBD3L3, MBD3L4, MBD3L5, NDUFV3, PKNOX1, CBS, U2AF1, CRYAA, OR2Z1, TMEM132E-DT,
ADGRE1, SIAH1, LOC100507577, TENT4B, LONP2, TTTY22, COL18A1-AS1, COL18A1-AS2, RIPK4, LINC00479, LINC00111, LINC00112, DSCAM-AS1, MIR4760, LINC00323, DSCAM-IT1, PLAC4, MIR3197, PCP4, BACE2, MX2, MX1, FAM3B, FRMPD2B, ZNF423,
LHFPL1, CHAF1B, MORC3, CLDN14, DOP1B, TMEFF1, CAVIN4, CBR3-AS1, UMODL1-AS1, ZNF295-AS1, ZBTB21, TFF3, RSPH1, TFF1, TMPRSS3, TFF2, SLC37A1, ABCG1, UBASH3A, MSANTD3, ZNF557, INSR, MSANTD3-TMEFF1, TEX10, SON,
GART, TMEM50B, DNAJC28, ARHGEF18, CFAP410, PFKL, AIRE, DNMT3L, ICOSLG, SHCBP1, RANBP6, MIR4665, AMD1, METTL24, DDO, LINC00313, LINC00319, LIN28B-AS1, HACE1, PRDM15, IGSF5, MCHR2-AS1, B3GALT5, SLC22A16, CDK19,
SIM2, RIPPLY3, VPS26C, PIGP, DSCR9, CD320, C2CD2, CACNA1C, CD164, CCDC162P, GPR6, HDAC2, DSCAM, HS3ST5, CDC40, WASF1, MARCKS, MROCKI, POPDC1-AS1, POPDC3, POPDC1, SNX3, SCML4, ARMC2, SESN1,
CEP57L1, LINC00222, ABCC12, RRP1, LOC284837, CSTB, PDXK, ANKRD26P1, PRDM13, NETO2, HDIP1, ABCC11, GTF3C6, RPF2, GSTM2P1, PLPPR1, HLCS, PREP, LIN28B, GET1, SH3BGR, LCA5L, DYRK1A, PWP2, GATD3,
ZBTB24, B3GALT5-AS1, SMPD2, MICAL1, PPIL6, LRRC3, LRRC3-DT, RFPL4B, KCNN1, ARRDC2, TRPM2, SLC5A5, RPL18A, SNORA68, MAP1S, FCHO1, INVS, FOXO3, CRYBG1, NWD1, TMEM38A, MTRES1, SOD2, MYLK3, VPS35,
ORC6, WTAP, NR2E1, MLANA, ERMP1, BRD10, RRP1B, AFG1L, AFDN-DT, MCHR2, DNAJA2, GPT2, CAHM, DKFZp451B082, PACRG-AS1, TRAPPC10, AGPAT3, SLC16A10, LINC00602, LINC00473, TBXT, C6orf118, RPS6KA2-IT1, ASF1A, MIR1913,
MIR548B, MCM9, NUS1, HAUS8, NXNL1, TMEM221, MVB12A, BST2, GTPBP3, ANO8, PGLS, SLC27A1, UNC13A, NIBAN3, PLVAP, COLGALT1, RWDD1, KPNA5, FAM162B, ZUP1, TSPYL1, RSPH4A, CALHM6, CALHM5, TRAPPC3L,
CALHM4, DSE, PDE10A, LINC01558, TSPYL4, SLC60A2, DDA1, MRPL34, MYO9B, ANKLE1, ABHD8, NAA40, FAM184A, SOBP, SIK1, PRR18, SFT2D1, LOC285762, MPC1, LOC100289495, VGLL2, RFX6, GPRC6A, MAN1A1, DACT2,
COL10A1, TPI1P3, NR2F6, OCEL1, USE1, PSMG1, HMGN1, BRWD1-AS1, USHBP1, BABAM1, REV3L, LINC00114, DSCR10, KCNJ6, KCNJ15, ATG5, PRDM1, ETS2, LOC100133286, QKI, CCDC124, FIG4, JAK3, INSL3, B3GNT3,
PDSS2, SMIM7, FRK, SIM1, TAGAP, MRPL18, TCP1, SNORA29, SNORA20, QRSL1, TTC3, RSPH3, ACAT2, LOC100129518, RTN4IP1, CHERP, CALR3, C19orf44, F2RL3, SIN3B, SEC63, OSTM1, MIR3939, RIC1, CEP43,
DYNLT1, TAAR3P, RNASET2, TAAR1, TAAR2, SLC22A2, LPAL2, SLC22A3, OSTCP1, MIR3918, ROS1, ITFG1, FAM32A, CIB3, L3MBTL3, KIR3DL3, LINC02901, THBS2, MAS1, EZR, NT5DC1, IYD, AIRN, IGF2R, LOC729603,
SLC22A1, HSH2D, SMOC2, FAM229B, CCN6, TUBE1, LAMA4, TRAF3IP2-AS1, TRAF3IP2, TULP4, LINC02880, BRWD1, SYTL3, OR10H5, OR10H1, UCA1, PNLDC1, DSCR8, DSCR4, RAB8A, AK9, GOPC, DCBLD1, BEND3, SLC35F1,
KLF2, AP1M1, BRD7P3, CCR6, PACRG, GPR31, PDCD1LG2, FNDC1, GJA1, PLG, SLC35E1, LOC100422737, ZBTB2, DCPH1, TAAR5, KIR2DL3, LOC100287632, DOCK8, PTCH1, MYCT1, VIP, TMEM244, SAMD3, TMEM200A, PPP1R14C,
LINC00242, C6orf120, DYNLT2, PHF10, LINC00574, ERMARD, WDR27, MIR181A1HG, TTLL2, UNC93A, FYN, ULBP3, RAET1E-AS1, RAET1K, RAET1E, RAET1G, RAET1L, ULBP2, ULBP1, SMLR1, CYP4F24P, EPB41L2, KIAA0408, MTCL3, AKAP7,
FBXO5, MTRF1L, RGS17, C6orf58, AKAP12, HSF2, EPM2A, FBXO30, LOC100507557, SHPRH, TCP10L2, EPS15L1, LINC01013, RAB32, RMND1, STX7, TAAR6, TAAR8, TAAR9, SNORA33, SNORD101, SNORD100, RPS12, SLC18B1, VNN2,
VNN3P, ARG1, VNN1, SERINC1, CCN2, LINC00661, CTAGE9, MED23, OR2A4, OR10H4, ENPP3, CEP85L, TBP, PDCD2, PSMB1, ARHGAP18, CYP4F11, THEMIS, LOC154449, MIR4644, DLL1, TCP10L3, DIP2A-IT1, TBC1D32, TECR,
DNAJB1, MIR639, NDUFB7, CLEC17A, TPM4, KATNA1, ZC3H12D, SUMO4, PPIL4, LRP11, CYP4F2, NUP43, OPRM1, TSPEAR, RSPO3, YBEY, C21orf58, PRMT2, PCNT, OR10H3, FAM120B, RNF146, ECHDC1, PLN, TMEM242,
SAMD1, PRKACA, LOC113230, SYNE1, LOC100128176, MAP3K4, MTHFD1L, RLN3, UST, HGC6.3, FRMD1, GRIK2, TRDN, CLVS2, FABP7, SMPDL3A, SCAF8, AGPAT4-IT1, OR10H2, LINC00905, AGPAT4, ENPP1, CYP4F3, PCMT1, AFDN,
SLIT3, PTGER1, GIPC1, LAMA2, ZNF333, OR7C1, IPCEF1, PTPRK, AUTS2, RNF217-AS1, HDDC2, MCM3AP-AS1, LSS, MCM3AP, OR7A17, TMEM181, CCDC170, ASF1B, CENPW, KIF25, CLDN20, TFB1M, IL27RA, PALM3, GTF2H5,
TAB2, TBPL1, ADGRL1, LOC100507373, CYP4F8, TCF21, LINC01312, LINC00326, RRAGB, SPATC1L, FTCD, RASAL3, PKIB, CNKSR3, SERAC1, PKN1, ADGRE2, OR7A5, OR7A10, GINM1, COQ3, PNISR, USP45, FAXC, RNF217,
TPD52L1, LOC100129027, SYNJ2-IT1, GRM1, FOXR2, HEY2, LOC643623, MIR3692, SLC2A12, LINC01010, RFX1, DCAF15, KATNBL1P6, COL6A1, ADGB, NOX3, ZNF490, USP51, CYP4F22, PGLYRP2, EPHX3, BRD4, WIZ, MIR1470, AKAP8L,
AKAP8, GPR63, NDUFAF4, S100B, FHL5, UFL1, SLC19A1, ASCC3, SNX9, ADGRE5, STXBP5, TRMT11, LRBA, MIR3662, LATS1, ALDH8A1, PODNL1, SULT1C3, SYNJ2, MIR4466, TMPRSS2, PHKB, HMGA1P7, PCBP3, MIR4643,
SGK1, CPAMD8, STXBP5-AS1, COL6A2, TSG1, SAMD5, EPHA7, MMS22L, KLHL32, SLC5A7, ZNF791, POU3F2, FBXL4, MOXD1, CC2D1A, SASH1, DIP2A, SULT1C2, SULT1C4, MIR2113, SULT1C5P, OR7C2, NHSL1-AS1, CCDC28A, LOC100507462,
ABRACL, REPS1, HECA, NOTCH3, TIAM2, UMODL1, ARID1B, MANEA, MIR3145, HEBP2, NHSL1, CITED2, LOC645434, LOC100132735, SLC1A6, TEKTL1, ZNF433, ZNF763, ZNF878, ZNF844, SLC35D3, ZNF625, ZNF136, NHEG1, IL20RA,
ZNF700, ZNF439, ZNF69, OLIG3, HTR3A, MIR4464, BACH2, SNORD41, FBXW9, DHPS, MAN2B1, WDR83, WDR83OS, TNPO2, GET3, TRIR, ADGRE3, MIR181D, MIR181C, MIR24-2, MIR27A, BRME1, NANOS3, MIR23AHG, MIR23A,
PBOV1, ARFGEF3, C19orf53, MRI1, YJU2B, FRG1, ADAT2, DNASE2, ECT2L, ZNF564, IL22RA2, TXLNB, IFNGR1, MED26, ZNF788P, ZNF20, ZNF625-ZNF20, HSP90AA4P, NACC1, LYL1, TRMT1, IER2, STX10, CASP14, HINT3,
ZNF44, HTR3B, HOOK2, BEST2, LOC153910, HIVEP2, ZSWIM4, DDX39A, GJA10, LYRM2, MDN1, GCC2, PEX3, MAST1, RTBDN, FUCA2, CALR, FARSA, KLF1, SYCE2, GCDH, GADD45GIP1, RAD23A, ZNF442, ZNF563,
LOC285740, PDE7B, ZNF709, BCLAF1, MTFR2, HACL2, SYDE1, MIR3668, RNASEH2A, PRDX2, JUNB, OR1I1, VTA1, EYA4, CHST10, ADGRG6, NMS, MAP3K7, ZNF799, NMBR, PERP, LOC100130476, TNFAIP3, DAND5, STX11,
LINC01277, CASP8AP2, MAP7, RPS6KA2, SRSF12, PNRC1, PM20D2, GABRR1, TMEM182, SLC67A2, SF3B5, HYMAI, IL36R, PLAGL1, LTV1, UBE2J1, RRAGD, ZC2HC1B, DUX4L4, FUT9, CD274, LONRF2, ZNF443, CACNA1A, MIR4465,
ANKRD6, GABRR2, RNGTT, SLC9A2, IL33R, SLC9A4, IL18RAP, MIR4772, PHACTR2, MAP3K5, NFIX, FRG2, ERG, ESR1, IL18R1, MIR3691, PPP1R3G, LYRM4, PEX7, RPP40, UTRN, CYP4F12, MLIP-IT1, SNHG5, SNORD50A,
SNORD50B, CFAP206, AHI1-DT, COL18A1, EXD3, CDYL, TBX18, RIPPLY2, CEP162, MRAP2, SYNCRIP, SNX14, NNMT, C11orf71, KLHL31, BIN1, ZBTB16, LINC01590, C6orf163, SMIM8, OR4C11, KIAA1217, PRSS35, ORC3, CYB5R4,
AKIRIN2, NT5E, PLEKHG1, LRRC1, RARS2, SLC35A1, HTR1E, GJB7, CGA, ZNF292, HTR1B, DHRS9, RWDD2A, PGM3, SNAP91, SPACA1, UBE3D, DOP1A, ME1, G6PC2, TENT5A, CAP2, ABCB11, LRP2, AHI1,
PRSS48

Low copy number (416):
MIR3157, SLC30A10, RNU5F-1, KIAA1958, CHST1, NUP62CL, SMG1P5, ESR2, PPP2R5B, TUBB1, EPHX1, TSTD3P, ATP7B, WDR43, SNORD53, SNORD92, ABCA13, MCM8, CLIP4, KANSL1-AS1, RXFP1, PTBP3, LRRN1, PTPRR, DTD1,
SPDYA, PPP1CB, TRMT61B, SCGB2A2, PCARE, KANSL1, APOOL, KSR1, KIFAP3, LOC100505716, FOSL2, ATRAID, SPATA31H1, ABHD1, PRR30, PREB, SLC5A6, CGREF1, OST4, TCF23, PLB1, KHK, EMILIN1, IFT172, NRBP1,
MPV17, PPM1G, TRIM54, FNDC4, GTF3C2, GCKR, UCN, KRTCAP3, FTH1P3, SLC30A3, DNAJC5G, ZNF513, GTF3C2-AS1, SNX17, EIF2B4, CIB4, CIMIP2C, SELENOI, HADHB, SLC4A1AP, SUPT7L, GPN1, CCDC121, MITF, HEPH,
ATG2A, BABAM2-AS1, GPATCH2, TMEM214, MAPRE3, AGBL5, MRPL33, KCNK3, ADGRF3, GAREM2, HADHA, CENPA, NUTM2G, YPEL5, EVI2A, OMG, EVI2B, ALG14, TOR4A, MIR4263, RBKS, RAD51AP2, MSGN1, GEN1, RDH14,
MAGI1, DRC1, CENPO, PTRHD1, SLC35F6, SMG1P2, SMC6, NT5C1B-RDH14, NT5C1B, OTOF, ZNF512, ITSN2, PFN4, SF3B6, FKBP1B, TP53I3, LCLAT1, WDCP, MFSD2B, DPYSL5, EIF2AK2, FEZ2, SULT6B1, CEBPZOS, CEBPZ,
LOC100288911, KIF3C, RAB10, NF1, MIR558, MIR4765, TSLIG3A, CYRIA, MYCN, MYCNOS, VSNL1, MIR4757, OSR1, MATN3, TTC32, LINC00954, RHOB, ADCY3, FAM228A, CYP1B1, TOGARAM2, HNRNPLL, QPCT, GPATCH11, PRKD3,
DTNB, MIR1301, NFIB, SRSF7, DHX57, MORN2, ARHGEF33, GEMIN6, ZNF385D, UBXN2A, LOC100271832, EHD3, MYADML, DCDC2, LAPTM4A, GDF7, IFRD1, NCOA1, LBH, FAM228B, APOB, VIT, NDUFAF7, CDC42EP3, HYDIN,
DNAJC27, POMC, ASXL2, DPY30, SLC30A6, SPAST, YIPF4, NLRC4, SRD5A2, LDAH, PUM2, DDX1, LOC645949, KCNS3, HEATR5B, STRN, TRAPPC12, RNASEH1-DT, RNASEH1, ADI1, ATAD2B, LOC100506274, CYS1, KLF11, MIR3125,
ATL2, EFR3B, DNMT3A, NTSR2, MIR4262, RPS7, LINC01304, LOC400940, SOX11, BIRC6, PXDN, MYT1L-AS1, WDPCP, GRHL1, ODC1, RRM2, SNORA80B, MIR4261, LRATD1, LOC100506474, TRIB2, WDR35, LINC00487, GRASLND, LINC00570,
PDIA6, KCNF1, SLC66A3, ATP6V1C2, COLEC11, SILC1, LINC00534, IAH1, ITGB1BP1, CPSF3, LINC01249, KIDINS220, ID2, CAPN14, TYRP1, TTC27, XDH, RSAD2, E2F6, MIR4429, CIMIP5, LPIN1, GALM, ADAM17, CMPK2,
CD180, FLJ33534, DNAJC27-AS1, MBOAT2, ROCK2, ACP1, GREB1, PRIMPOL, RNF144A, ENTPD1-AS1, SREK1IP1, SHISAL2B, LINC01115, TMEM18, YWHAQ, RMDN2, ALKAL2, LURAP1L, SAMD12-AS1, NLN, CENPK, PPWD1, RGS7BP, TRIM23, TRAPPC13,
TPO, MLLT3, DIMT1, LINC00486, BABAM2, SH3YL1, HPCAL1, LOC100303749, HTR1A, SGTB, DAOA, KIF2A, GALNT14, CAPN13, NOL10, DAOA-AS1, LRRC70, LINC00298, KLHL29, ERBIN, RNF180, LOC642366, ISL1, CRIM1, CASC15,
SDC1, CAD, FAM110C, SREK1, NBAS, MIR3688-1, MIR3688-2, CYP1B1-AS1, ETFDH, C4orf46, PPID, PARP8, GAPT, PLK2, IPO11, LINC00299, OR2T2, PELO, LOC340017, ADAMTS6, ESM1, GZMA, GZMK, FNIP2, NDUFS4,
FST, MIR449B, MCIDAS, RAPGEF2, MIR449C, CCNO, GPX8, MIR449A, DHX29, RNF138P1, ITGA2, MIR4473, MYT1L, GRIA2, SMIM15, MIR581, GLRB, PDGFC, CDC20B, MTREX, MIR5687, HSPB3, SNX18, MIR548AE2, TBL1XR1,
CWC27, TMEM144, TBXA2R, CACTIN-AS1, GIPC3, DAPK3, MIR637, IL31RA, PLPP1, GASK1B, TLE6, DDX4, ACTBL2, MIR4321, AMH, MIR1227, PLEKHJ1, LINC03122, GADD45B, CACTIN, TJP3, RAX2, APBA3, MRPL54, MATK,
PIP5K1C, DOHH, NMRK2, LMNB2, TIMM13, SPPL2B, LSM7, TAF1B, ANKRD55, HMG20B, TEKTIP1, MFSD12, IL6ST, ZNF556, ZNF555, ZNF554, DIRAS1, SGTA, SLC39A3, THOP1, ZNF77, ZNF57, PRKCI, LRRC34, LOC100128164,
SEC62, SAMD7, ACTRT3, MYNN, S1PR4, GNA15, NCLN, OR2T3, SF3A2, DOT1L, TLE5, OR4F5, LINGO3, OAZ1, JSRP1, PEAK3

Set: UT7
Human acute myeloid leukemia established from the bone marrow of a 64-year-old man with acute myeloid leukemia (AML M7) at diagnosis in 1988; cells are constitutively cytokine-dependent and responsive to various cytokines. (BRENDA Tissue and Enzyme Source Ontology, BTO_0000960)
